Organism: Homo sapiens
Source: Probes & Drugs

Targets (4):
- FGFR1 (fibroblast growth factor receptor 1): biochemical pActivity 7.05
- MAP3K7 (mitogen-activated protein kinase kinase kinase 7): biochemical pActivity 5.26
- SRC (SRC proto-oncogene, non-receptor tyrosine kinase): covalent; biochemical pActivity 8.3
- YES1 (YES proto-oncogene 1, Src family tyrosine kinase): biochemical pActivity 8.26

Compound: PD135530
